# pseudophosphatase activity

Organism: Bos taurus
Source: Gene Ontology annotations
Aspect: molecular function
Evidence codes: IEA electronic annotation

Maintains the phosphorylation state of certain molecules by associating with them and preventing them from associating with active phosphatases, and thus inhibiting the enzyme activity without interacting with the enzyme. Often pertains to proteins belonging to dual-specificity phosphatase family but lacking critical active site residues.

Genes annotated directly (2):
- STYXL1 (serine/threonine/tyrosine interacting like 1): enables, IEA
- STYX (serine/threonine/tyrosine interacting protein): enables, IEA

Identifier: GO:0001691
Parent terms: is a phosphatase inhibitor activity
